SLC17A5
Homo sapiens, miEAA, NPInter mature

microRNAs (36):
hsa-miR-124-3p, hsa-miR-1266-5p, hsa-miR-1295a, hsa-miR-1827, hsa-miR-186-3p, hsa-miR-218-1-3p, hsa-miR-24-1-5p, hsa-miR-24-2-5p, hsa-miR-26a-2-3p, hsa-miR-27a-3p, hsa-miR-300, hsa-miR-3121-3p, hsa-miR-3127-5p, hsa-miR-3142, hsa-miR-3143, hsa-miR-3154, hsa-miR-3158-3p, hsa-miR-3159, hsa-miR-3171, hsa-miR-323a-3p, hsa-miR-376a-3p, hsa-miR-376b-3p, hsa-miR-376c-3p, hsa-miR-381-3p, hsa-miR-466,
hsa-miR-506-3p, hsa-miR-510-5p, hsa-miR-548c-3p, hsa-miR-548k, hsa-miR-633, hsa-miR-641, hsa-miR-650, hsa-miR-655-3p, hsa-miR-659-3p, hsa-miR-668-3p, hsa-miR-940
